Set: GOBP_UNSATURATED_FATTY_ACID_BIOSYNTHETIC_PROCESS
Species: Homo sapiens
Database: MSigDB 2026.2.Hs, GO biological process
Description: unsaturated fatty acid biosynthetic process
Exact source: GO:0006636

Members (53):
HPGDS, PLA2G3, FADS3, PTGES2, MIR204, PTGS2, PTGES, ELOVL4, ELOVL5, CD74, DECR2, SCD5, MIR766, FADS1, ELOVL2, ELOVL6, SIGMAR1, DAGLB, ABCD2, ALOX15, AVP, PTGIS, PNPLA8, TBXAS1, PTGES3,
ELOVL3, PTGDS, PLA2G10, PTGS1, ALOX12, PRXL2B, PLA2G4A, EDN2, DEGS1, IL1B, FADS2, MIF, FABP5, PIBF1, CBR1, CTHRC1, ELOVL7, ABCD1, SCD, MIR132, AVPR1A, AKR1C3, SIRT1, FADS2B, EDN1,
ELOVL1, ALOX15B, PLAA
